# ME3 (malic enzyme 3) (part 6 of 7)

Organism: Homo sapiens
Source: GTRD 20.06
Method: at least one ChIP-seq meta-cluster of the factor in the promoter, -1000 to +100 bp from the transcription start site

Bound genes, continued:
PLSCR3, ZNF79, FXYD3, GLCE, REEP3, SYP, GMCL1, ANAPC2, NME2, ANP32A, PLXNA4, ENSG00000276538, EIF3H, KIF16B, OSCAR, H2AC11, AC092279.1, STC2, AC068790.7, TAF15, AL392172.1, C12orf76, HLA-DRA, LOC101927269, AL023806.1,
TMCO1, SLC2A4, KLHL17, LOC124904154, ZNF710, ZNRF2, BDNF-AS, MIR3195, GJC1, ZMYND11, RNA5SP29, LOC124900454, LOC105377797, TIMM10, NDUFA1, IQCN, MLXIP, ZNF574, ELP3, AMD1, AC022916.1, CAPN8, ENSG00000234636, BAIAP2L1, DUSP22,
VPS41, SH3PXD2B, SEC14L1, ENSG00000275784, SIMC1, AL590714.1, LINC03100, PGRMC2, STAT2, KRT18P59, VAMP4, GSK3B, FUOM, RPL19P14, LINC03235, MRPS6, ZNF285, RNA5SP21, RNU6-563P, KLF10, BICRA-AS2, LOC102546299, NOTUM, B3GALT4, FRMD4B,
AC012291.2, AC084018.2, SIRT1, KIFAP3, ALKBH8, BMS1, AP3M2, TTYH1, GBP1P1, SPRY2, TRDN-AS1, MT1F, ENSG00000261215, RUVBL2P1, BPHL, ENSG00000251685, SACK1G, RAD9A, U2AF1L4, SULT2B1, RER1, ENSG00000247373, CD2AP, TMEM179B, SURF6,
POLDIP2, MRPL43, ZNHIT1, ENSG00000244031, CCDC198, PSMB7, ENSG00000224614, ZNF185, ZFAND3, XYLB, OTUD6B, RASD1, PLK3, WDR45B, ENSG00000283224, ENSG00000258427, RWDD3-DT, SPAG9, RNF180, NPY2R, PIGC, BCL2L13, HOXA6, U2AF2, DMTN,
RPUSD4, MIR181A2HG, DOCK9, MMGT1, HSD17B1-AS1, ABCA3, AL138831.1, ENSG00000271849, MIR4269, SEC31A, AC112907.3, CRYZ, SEPTIN11, SLC25A17, ENSG00000224666, ALX4, ENSG00000233483, GPR107, LYSET, POC1A, RAB30-DT, GDF5, ZNF767P, KREMEN1, MAP2K4,
ESF1, ANKRD19P, ELAC1, ATF2, SEC63, SUMO1, LHFPL5, RHOXF1P1, MTMR1, MTMR3, PYGB, MICOS10, MIR3143, SLC27A5, FBF1, CGRRF1, UBE2L6, DYNLT2, TSPAN17, AC006504.7, DNAH14, RNU6-430P, ROPN1L, JMJD1C, EPRS1,
CENPS, AC079174.1, TCP11L1, ABHD14A, COXFA4, WNT6, MAPK9, TMEM230, SNORA63B, AL627171.1, TMEM187, FLVCR1-DT, PCNX2, AC074286.1, ZNF184, TNFSF18, ZC3H13, AP4S1, RBAK, AKAP7, WASHC2FP, ANKRD28, CCDC121, NMNAT3, CCM2L,
RBAK-RBAKDN, B3GALT6, AC010761.2, AC108515.1, ENSG00000214265, FAM8A1, AC021188.1, ENSG00000272721, LBR, ZNF345, AL031595.2, P4HA1, RFXAP, RBM24, MRPL58, RASGEF1A, SPATA2, ENSG00000212978, AL358790.1, ENSG00000260081, AC013509.1, ASPH, ENSG00000267120, MARS1, RGL2,
ZNF83, AC015936.2, ASB8, PACS1, ENSG00000267477, MACROH2A2, SH2D6, ZNF771, PHIP, ESR1, OSGEP, PTOV1, LINC00473, EFCAB11, AC010913.1, FGFR2, SLC35B3, RPS17P6, RHOF, PEX7, ENSG00000266885, NAALAD2, NACC2, AGGF1, AL137003.2,
ENSG00000178636, EXOC3, SYPL1P2, ENSG00000225407, TMEM145, ENSG00000228043, EPB41L4B, NRK, CCDC106, PURA, AHSA2P, SPOCK1, TMEM61, ZNF8, PEAK1, BTBD2, ENSG00000269476, DNALI1, AC138932.2, CARMIL3, CDK9, SMG1P3, ENSG00000248101, ITGB1-DT, MIR759,
ADGRL1-AS1, CRTC1, ZNF600, MRC2, MCM3AP-AS1, SMS, GTF2IP4, CCT6A, PTCD3, ZNF639, GNA11, ABCB7, SLC4A2, PRKACA, CNTNAP5, MAP3K13, MT-RNR2, BIRC3, CDH8, BOD1, LOC105371062, Metazoa_SRP, ENSG00000280365, DIP2A-IT1, FAM53A,
PAQR3, BX284668.6, AIRIM, CHAC2, GNB1, ENSG00000253569, KIF18A, CHRNB2, AC092667.1, RPP30, LINC01359, DIXDC1, UTP3, GPN2, ENSG00000269139, MED22, NMI, ENSG00000179277, SMOC2, ENDOU, HSD17B7, BMP1, TRIR, ESYT2, LOC105373974,
CHRD, MIR4466, NEXMIF, ENSG00000280530, PANK2, AP000894.4, USP4, RPL36AP21, USP46-DT, ENSG00000234062, HTR2B, USP2-AS1, CDCP1, ZFP82, ARPC5, MRPS2, NT5M, PABPC1L, CCDC88A, KCTD16, CEBPZOS, HGH1, LINC02352, SNORD33, PRH1-PRR4,
TBCA, HOMER1, ENSG00000225302, ME1, TMEM132E, AC015912.3, ATP5MK, SNORD84, CES3, CD320, AC245140.2, ARPP21, APOD, LOC105372143, PCDHGA7, GLRB, COX7B, ENSG00000260031, NABP2, LOC124904642, RNU5E-6P, GAB1, ATXN2L, MT-TE, SNORD19,
PIP4K2A, PAIP1, INSIG1, ENSG00000260782, GPR35, NACA4P, ANAPC10, SELENOM, IGFBP6, RN7SL127P, AC011891.2, AL359551.1, ENSG00000248564, FBXO31, CKMT2-AS1, VPS37D, IFT70A, MRM2, AC080013.5, LZTS1, MIR5089, ENSG00000267162, CETN2, EXO5, ENSG00000223546,
KBTBD11, GRIPAP1, CDHR1, SPC24, GGA2, NUPR1, C5, ENSG00000196096, RPL26, ENSG00000278993, NBPF3, CWC25, NEMF, GPR26, CDKN1C, TMEM45A, SPEN-AS1, ZNF793-AS1, CUL5, HLA-F, FAM86B1, ENSG00000283179, CES4A, CLYBL, NR4A3,
ENSG00000279711, DIO1, ADCY6-DT, GK, DNAAF8, HDAC7, TCF19, HS2ST1, WDFY1, FER, GPR27, INO80C, ACBD5, PCDHA4, ROBO2, CAPNS1, HYPK, ENSG00000257545, CALCRL, MAN2A1, AL109614.1, APAF1, GOLM1, ZIC3, RNASEH2B,
ENSG00000255507, QARS1, MRPL3, AP3D1, SVIP, ENSG00000266086, MBTPS2, LDHD, ENSG00000203709, NEAT1, PRDX5, NUBP2, FAM86B3P, SKAP2, PTH1R, AC121757.1, MIR3180-4, FOXA1, PTOV1-AS1, CREB1, NUDT15, AL360182.2, ENSG00000228327, AC008507.2, GABRA4,
AC006435.1, LOC93463, AC006483.2, FDXR, DNAJC3-DT, EPHX4, ARL3, HTR1E, MRM3, LINC00852, PMS2P4, CNTNAP3B, ARMC2, MYL12-AS1, STX16, SON, ZNF513, KANSL1-AS1, LOC107986337, PROX1-AS1, AC016405.2, PRKD3, ENSG00000144785, ENSG00000255835, C2orf42,
AVL9, ETFBKMT, ST7-OT4, ENSG00000261804, FADS3, MAPT, URGCP, LINC02343, GNAZ, AP001063.1, SNX17, ZNF449, ENSG00000250938, POLR2G, SEC61G-DT, ENSG00000233836, SARNP, P2RX5, ENO2, AC016876.3, RBM20, WDR81, BGLT3, TMF1, LOC100289230,
PRICKLE2, IRF6, U47924.2, ARF4, LRIG3, RAB32, ROR1, LOC124902629, DCLRE1B, AL357033.1, TLR3, SMOX, MELTF, TTC29, ZNF706, AL031274.1, OTULINL, TRAF6, AKT2, SDHB, LOC124904048, SYNJ1, CHAC1, TIGAR, DHX9,
GABPB1, EXOC3L4, AC103808.3, MRPS14, ZFYVE16, AC127521.1, ATP7B, ARHGAP45, ZNF35, SLC39A1, ADISSP, PSMD5, LINC00574, EDEM1, CXCL2, ZNF518B, STIM2-AS1, CRLS1, TMEM263-DT, AL121970.1, AC004882.2, MAP3K3, AC009812.1, PRR13, ADAMTS5,
PGBD5, GRK2, ENSG00000283189, ENSG00000250061, SLIT3, TMEM63C, GOLPH3L, EML4-AS1, AC098934.4, DNAJC10, RLIG1, LINC02202, MYBL2, INSIG1-DT, AL161937.1, AC008897.3, ARRB1, PGLS-DT, ASL, RPS19, REX1BD, PAK4, UBL7-DT, CCDC34, NOL8,
NAPEPLD, LEO1, CATSPERG, ZNF143, KCNJ5, SLC25A46, RINL, ENSG00000186301, DCP1A, KRTAP27-1, SNHG3, RASL10B, C2CD3, ENSG00000234061, RRM1, MIR8078, ENSG00000269811, GLTP, PRSS23, AC023310.4, RPL21P96, ENSG00000277142, AC009097.4, CCDC22, RNF144A,
TM9SF1, STT3B, F2R, ENSG00000271538, USP3, ZNF865, ZEB1, DDX50, NRDC, EIF2AK2, PRDM15, TP53I3, ENSG00000186184, CSPP1, NADSYN1, ENSG00000266013, ENSG00000233108, SLC25A21-AS1, TTC3, PI4K2A, MICALL1, H3-3A, ENSG00000242073, SYNRG, TMEM98,
SNORD54, NCOA7-AS1, HCFC1, NUP62, BTG2-DT, SPIN2B, SMUG1, ENSG00000281808, ZZEF1, GMDS, CDH3-AS1, ENSG00000269054, JAG2, AC139530.1, EFNB2, ENSG00000268173, EEF1AKMT2, VRTN, RBM5, DNAAF10, SHQ1, SPATA18, GASK1A, C1QTNF2, FBXL15,
NOP14, BRPF1, RF02164, GATA3, HIPK1-AS1, ULBP1, RAB3IL1, MAPK6, OPRL1, ENSG00000215447, HSPB9, DOK7, ARK2N, CACYBP, TCOF1, SLC22A31, SERP1, OAF, PPP4R3B, IFT20, TAF4B, DNAAF6, ZFC3H1, LOC105370941, HMGN4,
GMNN, SMARCC1, PEF1, GRM3, ZNF135, ENSG00000233639, MIGA2, RBPMS, ADAM29, AC005785.1, FNIP1, ZNF141, GIPC2, SCO2, ENSG00000245526, INAVA, DDX3Y, IQCH, CLDN8, DDX60L, OGFOD1, LMO1, ENSG00000167774, AC119677.1, NELFA,
ENSG00000241907, SLC37A1, AC068025.1, SMARCAD1, RRAGB, ENSG00000280417, GOLGA7B, AL663074.1, SNORD118, APBB3, ENSG00000272269, MT-TV, MED9, FAM222A, PTK6, SNX10, GALNT18, PDK2, DCK, ENSG00000227702, RIOK2, MIR3913-1, SLC11A2, ENSG00000275198, VPS9D1,
MSANTD2, AC006946.3, ENSG00000244682, TBX2, HCCS-DT, ENSG00000228340, C3orf49, DANCR, NDUFC1, AC009365.4, NRAV, SLC25A30, UBAP1, CTPS1, TACR1-AS1, CNST, VSIG2, NUDCD1, FBXO24, RAPH1, ENSG00000256950, LRRC27, OTOR, VTI1A, DECR2,
ENSG00000220804, AC008608.2, SERPINE2, CRACD, STAMBP, SNORD18A, ADRA1A, EIF3E, CXXC5, AMZ2P1, ADGRL2, AC116609.2, KANSL1L, PTEN, SELENOK, CCDC175, MASP1, AP005262.2, ALDH6A1, DCUN1D1, AC002310.2, ORC6, RALGAPA1, NFKB2, AC005154.4,
ENSG00000226900, AC008641.1, THBD, KIF5B, HOXB5, ETV1, ENSG00000228175, KAT7, N4BP2, LRATD1, CWF19L2, CYGB, LINC02210, PRKD2, NCAPH2, PTPRF, SERPINI1, C1orf116, ZNF461, MACIR, ENSG00000198948, NDUFB9, KANTR, GNB2, ACSM1,
CHRM1-AS1, MAP2K4P1, LOC122526780, LOC100506235, TMEM161B, RCL1, TTLL1, ENSG00000241622, AC010336.2, LINC01168, NRXN3, ENSG00000166272, ASB16-AS1, CDC42SE1, SLC29A2, PCGF1, MAGOHB, PELP1, SNRPA1-DT, AL445309.1, ENSG00000254271, RPL26L1-AS1, TRAM1, PIP4P2, TRIO,
RPL11, HOXD1, ENSG00000273345, AC125613.1, NQO2-AS1, COLGALT1, SFSWAP, SMIM7, B3GAT3, CHMP3, CDS1, P2RY1, ABLIM2, LINC01446, KDM5A, CDAN1, MCM5, SLC75A1, SNX24, ERAL1, GRAMD1B, NBPF15, AL162231.2, H2BC17, ARL17A,
AC004895.1, FANCE, C9orf152, SLC7A5, SRSF2, PTGES3L-AARSD1, NEMP2-DT, ADCK2, AC048383.1, GET4, STBD1, IGHV3-42, ENSG00000259687, CHAMP1, DYNLT3, GPRC5C, MON2, ENSG00000255508, ENSG00000175170, DDO, TUBE1, AL136301.1, CHTOP, ITGA1, PDK3,
PDCD6, AFG2B, NDEL1, RNF146, ENSG00000254594, SH3GL3, TMEM167B, ICMT, GRID1-AS2, ENSG00000258507, EFNA4, ENSG00000249141, ITM2C, ENSG00000268107, DMAC2, FKBP7, SFXN5, MIA3, NBEAL1, PAQR4, NANS, COA1, PSME3, MIR548AJ1, POP5,
ZBTB39, FAM171A1, ENSG00000260526, LRP12, ZC3HC1, TIMM8A, CFAP58, DOHH, AC093248.1, ZNF112, RAB24, MIR186, CYREN, TMEM138, UNC5B, NOSTRIN, TTC9C, BTG3-AS1, OSTC, PNN-AS1, PTER, SCRN2, OXA1L-DT, ENSG00000267581, NSD1,
TOLLIP, AC013724.1, CASP10, TBCCD1, PANK1-AS1, MIR1470, MIR6090, ENSG00000179420, H2BC8, RNF208, C2CD2L, CSDE1, CD27-AS1, AC069213.1, AC135279.4, AC025822.2, C17orf113, THY1, LPCAT3, MIR4422HG, ZNF774, OIP5, CPB2-AS1, STRN, SHC4,
ABTB2, H2BC7, ACTB, AANAT, IFIT3, MKLN1, DUX4L18, CDKN1B, FAM225A, CALCOCO1, PARD6G-AS1, RTEL1, CCDC167, BBS4, WFDC3, ENSG00000233928, SAP30-DT, PTGR3, ENSG00000218586, SLC30A9, GTF2A1, BRMS1L, PRNT, CDCA7, HERC2P3,
TMBIM4, ENSG00000185168, ENSG00000267778, SLCO4A1, EDRF1, CAMTA1, PKP1, BAZ2B-AS1, INSYN2B, MCRIP2, PTPN11, CELSR3, CTSD, NLRX1, ENSG00000228146, ANKRD29, RASGRP1, ENSG00000249572, TBL2, EIF3M, ENSG00000233825, TIMM21, DGKD, ITGA2-AS1, CORO1B,
ENSG00000269749, GRK4, ENSG00000251445, ENSG00000278040, NFE2L3, SNRNP35, LDC1P, KASH5, ENSG00000230183, ENSG00000270316, ERBB2, LINC02981, DDX39A, GPATCH2, SH2D7, IVL, PKD1P6, PTPN9, MIR4259, KATNA1, HOXC13-AS, ENSG00000261485, CFAP77, ENSG00000229291, OTUD5,
MIR4669, FAM120C, ANKRD36C, FN3KRP, ENSG00000244668, KCNK13, RXRA, AC001226.1, RNU6-1, NRSN1, MRPS34, NAIF1, YIPF2, ENSG00000271918, ORMDL3, AC074194.1, NGEF, PPIP5K2, SYBU, DZIP3, GLOD5, ENSG00000257390, AP003025.1, APBB2, ZNF514,
EOLA2, ENSG00000258777, ENSG00000202260, RAD51C, RDH10, BAIAP2-DT, RFX7, ULK2, ENSG00000241754, YKT6, PLEKHG3, ENSG00000266933, THAP7, TTLL13, SFTPC, VASP, Z82244.2, XKR9, ILRUN-AS1, TSC22D4, ZNF596, BRWD1, TBC1D19, ABCA2, SS18L2,
GINS4, LINC03009, ENSG00000244513, SMIM10L1, KIF15, ADCK1, PCOTH, FBXL5, BCL2L11, RNF212, SNORD32A, ENSG00000258677, ARHGEF12, AC068768.1, ZNF587B, C18orf32, DNAJB14, GLIS1, P4HA2, AC004771.3, PLEKHH1, NCAPD3, AC008808.1, CCNI, ENSG00000259788,
TUB, RPSAP31, SLC27A2, PANX2, EIF1, CAV1, HSD17B14, PNMA3, ATG13, AL353807.2, ENSG00000272562, EOLA1, MATN1-AS1, PGCKA1, SLCO5A1, LGALS8-AS1, TPD52L2, CREB5, BCL7A, PGP, ENSG00000263307, NEUROD6, RNF207, RPUSD1, SHARPIN,
RAD1, ENSG00000280046, PIK3CA-DT, DNAJB5-DT, RPL21P122, RIDA, ENSG00000181222, ENSG00000225138, LRRC1, WARS2-AS1, PHKB, SEPSECS, CSNK2A2, PDK1, RBM15B, CSAG4, PDZD4, ENSG00000260479, FNDC3A, DCHS2, USP10, FAAH, ARL4A, ENSG00000229582, RAET1E-AS1,
SNORA17A, TMT1A, EIF3D, SCAMP1-AS1, ZCCHC18, SNORA38, BMS1P4-AGAP5, ELAPOR2, PVT1, ENSG00000247570, HNRNPA0, SLC35A5, ESRG, RPS21-DT, ENSG00000229539, TMPO, PSMD1, AC025442.1, TLE1-DT, DUSP6, SMG1, CTTNBP2, AC091965.1, DDX59, DDX39B,
SUCLA2, GTF2H4, AL592295.4, COMMD10, MYO18A, TMEM243, CAPRIN2, ITPA, ADRA1D, RNVU1-14, AZGP1P2, ASXL1, MADD, WRAP53, LRAT, SMYD1, AC120024.1, TIGD4, TOR3A, MINDY4, GSTA4, OVOS2P, NCK2, RDM1, IRX3,
ZNF300P1, NUTM1, HOTAIRM1, MAST4, FBXL13, RBBP8NL, MICAL2, AC142472.1, LINC02756, SDC2, AC243585.2, KIF6, ENSG00000226445, TNFRSF11B, MRPL30, PUM3, POLD1, OCIAD1, GNL2, ENSG00000244036, HEXIM1, NEK6, FSTL4, ENSG00000226944, LIX1L-AS1,
ENSG00000237553, AC074044.1, SNORA52, MIPOL1, CBX2, RNU4-86P, ASTN2, TIPE3, ZNF678, SMG1P1, ENSG00000163602, ENSG00000130703, ENSG00000273049, ENSG00000216331, ENSG00000261437, RAD50, SETD5, COX11, ZNF511-PRAP1, SNORA30B, GBP1, TMPOP2, ENSG00000279865, RSRC1, RIC8A,
AC114737.3, HROB, PC, ISL1-DT, AL354861.3, SUOX, P3H2, BICDL1, MEIS2, CNTRL, RANBP17, SPOCK2, TFR2, PATZ1, LIMS1, MAPRE2, RPS3, ATG5, AHNAK, SLC41A2, AKIRIN2, ENSG00000278986, CUTC, AC005261.2, C13orf46,
RBM4B, OLA1, AL449423.1, TBC1D16, IDS, B4GALT4, PEX3, MBLAC1, TIGD5, RNF216, MIR99AHG, ZNF827, DACT3-AS1, ENSG00000279879, DACT1, HARBI1, PROKR1, ARSG, SLMAP, RMDN1, MTRF1, RDH10-AS1, CST3, CC2D2A, SF3A3,
ELP5, TRIM13, DHRS7B, GFM2, PHAF1, FBXO34, ERRFI1, TBCEL, PSMD6, ADAT1, SNED1, MICAL3, RPLP0P7, DDX5, AC026726.1, ACACA, LRRC8A, BID, FKBP8, ZNF174, SH3BP4, NDUFAF7, HAUS1, PGAP4, LRRFIP2,
IGBP1, RNF152, MSH3, ANKRD26, ATP6V1G1, ENSG00000280311, PHC2, SLC17A6, INPP4B, PFKFB2, NUP133, ENSG00000239569, MAIP1, ARC, SEC22C, PIK3CD, XPA, RCE1, FAM13C, GRAMD2B, TXLNGY, EFS, AC005100.1, ADAMTS14, FAM218A,
EIF5B, ACER3, DAP3, CES2, AC254629.1, RAD21, ARHGAP8, KCTD17, PIN4, AC009309.1, SRCAP-AS1, FAM168A, ZBTB33, PIAS2, RETREG1, SDC3, AP001267.1, RPL37, MAEA, H2AJ, ENSG00000269921, BEST3, METTL15, RRP7BP, FAM174A,
H3C1, XRN2, ATP6V0E2-AS1, ANKRD50, DYNLL1, RBM7, C20orf203, ENSG00000268858, SCLY, FCHSD2, LOC105370103, EYS, TTTY14, PSMG1, ATXN7, MARK4, SYDE1, ENSG00000230337, ENSG00000256155, HAX1, DDX59-AS1, SLC9A3-OT1, EIF4E3, MAPK13, ENSG00000279113,
SNORD72, LINC02920, ZFP64, FIGN, UVRAG, ENSG00000229590, DYNC1LI2, KDM2B, TP53BP1, MEGF9, SNX8, RHBDF1, SGPP2, AJ003147.2, ENSG00000251670, TMEM260, FARP1, ENSG00000213904, CIAO1, AIDA, NDUFB1, ENSG00000236307, ARRB2, HCP5, CCDC15,
ZNF385D, CRTC3, PXK, RGS10, SMPD4, KIAA1549, TMEM132E-DT, IL27RA, THAP11, ENSG00000196951, ENSG00000238123, AL161421.1, IDUA, SENP6, PSMG2, HOMEZ, RNF31, MCEE, POLR3B, AC103952.1, CRYM, CALM2, ABCG2, FBXO33, ENSG00000271200,
AL034374.1, RBKS, ENSG00000228616, LINC00847, ENSG00000242759, UNC5CL, LMTK3, HOOK1, SNHG20, CABP4, AC027682.6, ENSG00000272525, NTPCR, SMARCB1, AC008957.3, THBS1, ENSG00000244541, NQO1-DT, ASB5, ENSG00000176933, LURAP1L-AS1, CLEC4OP, LINC00853, ITK, ZNF70,
HDAC1, SLC12A2-DT, CITED1, ZFP37, MIMS2, AC084018.1, AC131235.3, HOPX, ENSG00000258815, AP002478.2, NFIB, ELAC2, STRBP, MIR200C, ZNF84, NABP1, ENSG00000270269, VTI1B, TMEM238L, ZNF28, BCCIP, ENSG00000280571, GPR137C, FAM204A, ZNG1E,
ENSG00000111780, ANGPTL3, CDKN2AIP, AL137856.1, AC104521.1, RIPK2, GPATCH2L, RUBCN, MND1, POLR3G, TIRAP, MMP25, SLC27A1, ZNF496, LIX1L, TMEM209, MESD, AC135048.3, KYAT1, GALNT7, DHCR7-DT, NUP93-DT, ZNRD2, AL357033.3, EGFR,
BAG1, ENSG00000260342, CPEB1, FAM53B, AP001160.3, TSC22D1, AC106864.1, UEVLD, PF4, LINC02889, CRCP, MORF4L1, ENSG00000233672, DEDD2, ITCH, ST3GAL6, MLH1, CYB5D2, ZYX, AC093249.2, ZDHHC1, ENSG00000204060, CORO7-PAM16, GIGYF2, HOXA10,
ENSG00000270761, GEN1, ENSG00000277524, CDKN2C, ENSG00000224988, CLPTM1, AL591212.1, WSCD1, METAP1D, EML3, LINC01960, MFHAS1, NAAA, COL4A5, RBM22, ATP5MG, FAM111B, IP6K1, LINC01132, DGKE, PPP1R18, ZNF252P-AS1, CDYL, ENSG00000270344, BTD,
JAKMIP1-DT, PITPNM1, C1orf122, PPFIA1, WDR19, AC055764.2, PRPF38B, AC078929.1, ENSG00000223039, WDR75, SNHG10, GRSF1, PSMA1, PPM1D, USP38, CCNC, GAS7, MIS12, U4, CACNA1H, XPOTP1, PSME4, NSD3, ENSG00000267199, ENSG00000224043,
PTGES2-DT, ENSG00000230415, AC093157.2, ENSG00000245768, TMEM18-DT, FUBP3, RPP40, STEAP2-AS1, PHF14, AC004908.2, VGF, SLTM, DLL4, TFAP2C, RSPO2, MIR3944, SEL1L, RPL36, ZNF181, ENSG00000245958, ENSG00000259235, RNU4-67P, ENSG00000226864, CHD9, ENSG00000260430,
ENSG00000183308, SEMA4B, CCZ1B, PPP4R1, PPP4R3B-DT, BMAL1, MRPL40, ZSWIM8, ENSG00000279491, ACTN1-DT, AL137784.2, PTPDC1, SPESP1, PRXL2C, EBNA1BP2, LSM2, HSPB1, AKTIP, ASNS, LOC105372710, STARD4, MC3R, TGOLN2, GNPDA2, AC132872.1,
PDE11A, MAN1B1, HARS2, TXNL4A, ENSG00000251301, BNIP1, AC007938.3, PRKCG, RUNDC1, ACYP1, COMMD6, FYN, ITLN2, DNAAF9, KLHDC8A, HBM, TMEM135, AL353600.1, ENSG00000258568, LARS1, ZNF878, AC015813.4, CYP26A1, AC004471.1, TMEM41A,
WAPL-DT, RNASE11, DCBLD1, CCNO, RNVU1-7, B4GALT3, STMP1, AL645465.1, STARD13, TTC17, TUG1, KCTD20, SACK1H, USP30, SUMO2P19, PRDM4, KPNB1, PCNX4-DT, AC087289.5, LINC01194, PLCE1, ALS2, PARAIL, FTSJ1, ENSG00000247735,
RETREG3, LOC124900339, LOC124907890, AC233728.1, ZNF624, MANEAL, PDE4A, AC009961.1, WWC2-AS2, LAMA5-AS1, PRPF3, SPATS2L, MDH2, FAM220A, MCM6, FOXP1, ZNF66, ZNF93, TEN1, CHMP4C, PRPF39, LYVE1, AK9, UGT8, TMEM54,
COQ8B, GATA6-AS1, GOLGA4, DPH2, HSPH1, ADAMTSL4, ENSG00000249245, ATP5PB, ENSG00000231294, CD46, CADM2, GAPDH, RBM18, BAIAP2, ZFP14, ENSG00000223799, ING4, ENSG00000200084, SLC25A21, NFU1, PBX4, RHOG, LINC00604, LINC01139, RBL1,
AL121759.2, VDR, RPL7P52, GPHRA, ENSG00000231304, RANBP2, FDPS, ZNF142, DDI2, PLAAT4, KIAA1217, CALB2, POGLUT2, PDXK, PDGFC, CTNNB1, CTR9, SESTD1, ENSG00000265008, AC005757.1, MBOAT2, ZDHHC24, ENSG00000240524, TKT, CEP290,
ENSG00000279257, RAD51, ABCC13, CTU1, CEBPB-AS1, TUBGCP2, ZSCAN16-AS1, FIZ1, RAB11B, LRRC51, FANCI, LOC730098, ECHDC2, IREB2, SMIM12, FGFBP2, MAVS, OCLN, MAP3K7, DHX36, TFDP1, MRPS16, ENSG00000186448, STPG2, ENSG00000283263,
C14orf93, TSLIG2, GTF2I, ZNF395, FLNB, NENF, LOC105369908, CDC27, C2CD4C, AC015871.4, ACLY, AC244453.2, TIMMDC1, AL139383.1, MICOS10-DT, ENSG00000273062, MIR6811, IGHVII-44-2, METTL5, RNF11, ITGA5, ENSG00000278982, MARCHF8, ACOX3, GAK,
MCU, H2BC26, USP19, SHKBP1, MGC16275, ENSG00000277809, ENSG00000275372, AC009831.1, ENSG00000279447, VEPH1, POLR3GL, TMEM178B, ETFDH, TBC1D15, GASK1B-AS1, CNPPD1, FSD1, TIGD2, GBA1, KIFC3, MIR4733HG, NAT9, ENSG00000256221, TWIST1, THSD4,
TRIM59, AL645924.1, AC134349.1, IL36RN, RUSC1, GDPGP1, ZNF592, SIRT5, CCT6P1, PRIMPOL, PFKFB4, SFI1, HUS1, SMC2, LCA5L, LOC124904613, RNA5SP237, AL109976.1, ST20-MTHFS, TOPORS, ZNF783, LINC02412, PTPA, NR6A1, MPHOSPH10P1,
UNC13D, TAF5L, PKMYT1, AC008494.3, ENSG00000267334, SGCZ, AC068389.1, MANBA, PMS1, LINC03014, ATG14, MICALL2, ZNF487, MIR3921, PLEKHN1, ENSG00000266969, ENSG00000279977, ENSG00000229388, DNAH17, HEBP2, IRAK4, STIMATE-MUSTN1, BAZ1B, BTN2A2, SCNN1G,
DIRAS1, GABRA2, ZBED4, LOC102723413, MRPL57, KCNC4, BHLHA15, AKIRIN1, ALG13, BUD23, WDR91, SPTLC1, MCC, LANCL2, ENSG00000279613, CBLB, HAP1, RPL12, CBY1, ENSG00000260093, SAC3D1, ENSG00000259238, CABP7-DT, P3H2-AS1, FNBP1,
ENSG00000226856, UBXN1, AC091271.1, NR4A2, ZNF667, LRP5, MRPL12, STAG1, TEX10, GRIN3A, PDCD6IP, AHSA1, ENSG00000234336, AC011445.2, TMEM106B, FAXC, ACTL6A, ZNF780A, CA8, VXN, TMEM265, BDNF, GSC, ZNF490, LETM1,
SLC25A42, IKZF1, GMEB1, INTS9, SCPEP1, GNA12, PALMD, FKBP2, SMCR8, APCDD1, LRRC56, SH3BP2, C16orf46, TOGARAM1, PLCD3, ENSG00000225205, PHGDH, ACAD11, EIF2B5, KRTAP5-14P, RNF19A, PPIG, HECTD4, SMIM29-AS1, RAD21-AS1,
ENSG00000281010, ZNF468, PAOX, ZNF695, SOWAHA, UST, EFL1, CGNL1, ERCC5, EIF4EBP1, FASTK, ZBTB12, KCND3, RINT1, AC005625.1, ENSG00000263096, LOC101927344, FA2H, AC118658.1, MRPL20, LLPH, KDM2A, ALKBH2, SRD5A1, MYO7A,
ARMCX5-GPRASP2, STAG2, TOX4, SCG2, FBXL3, PPFIBP2, CCNJL, LAMP3, PITX2, SH2B1, TNFRSF10B, DDHD1-DT, HECW1, PAK5, EEA1, OPN3, ABHD15, ENSG00000233871, SLC38A7, USB1, ERI2, SLC12A2, SAXO5, TLK1, AC026585.1,
SEPTIN8, RPS20P17, ANKRD36BP2, ZNF597, SPRYD3, RGS22, ROM1, LOC124901405, KLF6, PRXL2B, PDE1A, PLA2G15, KLHL21, XPO7, ENSG00000245281, C2orf76, ZNF700, KIAA1671, RORA-AS1, FAM110A, TLR5, CCNQ, AD000671.3, HCCS, SLC39A9,
IRGQ, AFF4, MTHFSD, HNRNPF, CBLL1-AS1, DUS3L, HK2, LOC105370532, ENSG00000253553, SYNCRIP, PHTF1, ITFG1, MIR3928, CD160, AC068295.1, ENSG00000267135, ANKRD20A11P, SKIC3, AL121672.1, ENSG00000279243, POFUT1, PPIL2, NDUFA3, SNORD15A, ENSG00000267799,
ZBTB46, OVOL2, ZNF433, TSHZ2, PALM2AKAP2, HNRNPUL2-BSCL2, DENND3, DCBLD2, RN7SKP212, ATP1B1, HSD17B10, PTBP1, ENSG00000279908, ANAPC11, DNAJC9, PREX2, ZFYVE1, AC009403.2, FEZF1-AS1, HIBADH, C11orf96, CYB561, NUDT16-DT, DNAI4, CHN2,
TBP, TNK1, CAPN14, TNNC2, ASAP1, ENSG00000226954, GNAT2, RNF44, ENSG00000253320, ENSG00000231170, PHF12, OXCT1, MTCH1, OLMALINC, SEMA3D, ENSG00000267059, CASC3, MIR3661, ENSG00000255267, ENSG00000279630, FBXL18, ICAM3, ZFPM2, DUS4L, AC092720.1,
HLA-DMB, AEBP2, BRMS1, STK32A, TXN2, ANXA7, DPH3, SELENOW, PMPCB, SRRM2, TRA2B, PIGT, RAMP1, MIR1915HG, AC008268.1, AL445248.1, CTSZ, KBTBD2, CDC73, ZNF583, PRKY, AP001619.1, LPAR3, AC004160.1, DCTN2,
GJB3, CHST11, AC053503.5, PRKAG1, MKRN2OS, SNORA73A, ADAMTSL2, RPL7L1P2, LYSMD3, CCT4, AP001453.1, CPVL, TOB1-AS1, GRINA, RNA5SP347, ACTR1B, SLC49A4, CNOT9, ISX, ARRDC4, DNAJC6, RAPGEFL1, RSPO3, RHPN2, ZNF19,
CCDC83, ST6GAL1, RSL24D1, PDE4B, PPAN-P2RY11, WDR41, PIK3C2A, MRPL32, ENSG00000280247, ARL16, PRMT7, EPC2, TEAD3, MRPS18B, ENSG00000132204, POLR2D, ENSG00000187172, LOC101929270, EMB, BCO1, ENSG00000256073, PRR12, TBL1Y, H6PD, RN7SL1,
ENSG00000263312, FCHO1, USE1, COIL, RFK, LINC01750, ENSG00000188002, AC009107.1, ATP5PF, C19orf73, CLN8-AS1, TRPC3, ADNP2, HYCC1, SDCBP, RBM23, AC064836.3, HLA-V, DNAJC19, SDK1, RECQL5, ENSG00000205464, SF3B1, ENSG00000254233, CUEDC1,
GZF1, AC010336.3, OARD1, NR1D1, TXNDC16, APPL2, AC023790.2, IFT74-AS1, CDKL1, IMP4, ZKSCAN2, POU2F1, SETD1A, RASL11A, LDLRAP1, ENSG00000237352, TRIM4, IMMP1L, RUNDC3A, ASTE1, TXK, MARVELD1, EFNA5, COPS2, TRIM21,
MIR425, GPATCH3, SUCLG1, PLXNC1, ATF4, TMEM143, ST13, SSNA1, RPS6KA4, LOC101928628, MMP24OS, ANKRD52, ATP6AP2, AL355076.2, LRRTM1, VTA1, SRSF7, ENSG00000255369, RTN4IP1P1, VPS4A, ECD, ISL1, RGS7BP, AC116025.2, ITPKB,
ENSG00000267552, OLIG1, ATP2A1-AS1, MYZAP, EXTL3, CD55, ENSG00000281881, CNPY2, UNC79, NBR1, HYOU1, PCDHGB3, USP46, KCNJ2-AS1, TLR6, HNRNPK, SETBP1, FAM131C, NRBF2, PLXNA3, RUNX2, HOXA-AS3, LRR1, ENSG00000249740, TMEM105,
ENSG00000258469, LEPROTL1, ZNF227, SLC25A10, ZNF440, HMGCS1, PMVK, SLC19A2, PLEKHF1, C16orf95-DT, TLCD3A, ENSG00000225422, RNA5SP470, CPLANE2, MAP3K11, ENSG00000236713, FZD2, MIR6790, PGK1, GLDC, MEAF6, ZNF747, GRK6, ZBTB2, TSC22D1-AS1,
HSPB2, RNU4ATAC, ENSG00000266304, POGK, PRPS2, AC138207.4, PHB2, VCP, EOGT, SLC30A7, LTB4R, MIR4754, SFT2D2, AC010205.1, VPS45, ARHGAP12, B4GAT1, ZNF551, AGXT, COX7A2, FBXL4, CDC42EP2, SP140L, ZFAND3-DT, SLC6A3,
C17orf107, HOXD13, KHDC4, RGS14, MIR193A, AQP7, ENSG00000261202, HAPSTR2, ADGRA2, ARPIN-AP3S2, FBXL19, ENSG00000234685, KIF11, MLF1, TMEM214, HSD11B2, CBX7, ZMAT1, SAXO4, CCDC47, ANKAR, MFSD12, CYB5R2, PURB, KCNJ2,
GNG12-AS1, LMX1B-DT, KHK, ZNF200, C8orf58, PABIR1, SLC9D1, CSAD, LRRC75B, PRKAR1A, VANGL1, NUTF2, DLL1, ZFAND2A, RCAN2-DT, WDR55, ENSG00000259322, ENSG00000239828, MSRA, PAK3, BRF1, SMU1, NEK11, TFE3, TNFRSF10A,
TRIM27, AL020996.1, ENSG00000227245, CPSF7, MPP4, SCRN3, H1-4, FKBP5, RPL34P18, OGN, DDX6, RASA4, WEE2-AS1, UQCC2, LRRC37A3, ELK4, ADAMTS3, ZXDA, AKR1A1, MSL1, VEGFC, INTS11, NFE2L2, AL592166.1, MRPS31P5,
INTS12, KAT6B, AC027644.3, SEMA7A, RNU6-520P, CCDC7, ANKMY1, CNDP2, MTFR1, SNRPA1, AL020997.2, BLTP2, HOXC9, TMEM229A, ENSG00000269388, MIR320A, LAPTM4B, MOB1A, PCID2, PROS1, COL3A1, ACP1, SNAI3-AS1, TANGO2, E2F5,
MIR190B, GATD1-DT, ENSG00000262583, CCDC32, PMP22, DNAJC25-GNG10, SNORD52, COQ9, AC021506.1, ATP6V0C, EARS2, CBLC, RADX, ENSG00000111671, DHX32, SLC32A1, ENSG00000227543, RTN4, CDIPT, UBR4, IGSF11, ALKBH7, MSANTD2-AS1, VTRNA1-1, ZNF713,
SF3B2, MIR1538, SF3B3, DGLUCY, EIF2AK3, ENSG00000250343, RAB7A, C6orf136, ZNF691, TADA3, ALKBH5, ENSG00000237268, CCN3, BEND5, ENSG00000277072, YWHAH-AS1, UNC119B, NUCLEOLIN, IDH3A, ENSG00000227946, AL132857.1, INPPL1, ZBTB5, ENSG00000226355, AL355001.2,
ENSG00000267314, RBP5, LOC101928894, ENSG00000237025, CENPV, AC093916.1, POLR1C, TTC21B, MDM2, ENSG00000170089, THAP1, AC243960.3, SIX5, PLAC9, MTCH2, XRCC1, GTF3C2-AS2, RNF38, TACC3, ZNF268, ENSG00000270997, CLN8, AC015726.1, TMEM50B, NARS1,
SAMD5, AL136172.1, ME2, GLUL, CYC1, BRIX1, PAXBP1, CRYGEP, ENSG00000230434, TEDC1, LINC01978, CARHSP1, TRIM7, MAN2C1, LINC01490, ZNF443, ENSG00000235489, ANKRD11, FAM114A2, FBXO34-AS1, VPS33A, CCDC51, RPL3P4, SLC35F6, ENSG00000231856,
EPHA1, ENSG00000259984, CHMP1B, ENSG00000253227, LINC01376, PIGA, DEDD, SLC4A8-AS1, ENSG00000279946, EPHX2, SCO1, TNRC6C, SOX21, ENSG00000255169, DEPTOR, MMS19, MRPL21, SMAD3, BCLAF1, LINC02985, BEST1, FAM177B, AC073050.1, ALYREF, MIIP
